Organism: Homo sapiens
Source: Rat Genome Database disease ontology annotations
Evidence codes: EXP inferred from experiment; IAGP association of genotype and phenotype

Genes annotated directly (2):
- ABCA1 (ATP binding cassette subfamily A member 1): EXP from CTD; IAGP from ClinVar
- APOA1 (apolipoprotein A1): IAGP from ClinVar PMID:25741868

Further genes annotated to more specific terms (2):
DTHD1, LCAT

Disease: Hypoalphalipoproteinemias
Conditions with abnormally low levels of ALPHA-LIPOPROTEINS (high-density lipoproteins) in the blood. Hypoalphalipoproteinemia can be associated with mutations in genes encoding APOLIPOPROTEIN A-I; LECITHIN CHOLESTEROL ACYLTRANSFERASE; and ATP-BINDING CASSETTE TRANSPORTERS.
Identifier: DOID:9002117
Synonyms: familial alpha lipoprotein deficiency disease; familial hypoalphalipoproteinemia; Familial Hypoalphalipoproteinemias; FHA; FHD; HDLC
Parent terms: is a hypolipoproteinemia
Child terms with annotated genes: primary hypoalphalipoproteinemia 1 (2); primary hypoalphalipoproteinemia 2 (2); Tangier disease (1); Norum disease (3)
